GO term: tryptophanyl-tRNA aminoacylation
Species: Escherichia coli K-12
Database: Gene Ontology annotations
Description: The process of coupling tryptophan to tryptophanyl-tRNA, catalyzed by tryptophanyl-tRNA synthetase. The tryptophanyl-tRNA synthetase is a class-I synthetase. The activated amino acid is transferred to the 2'-OH group of a tryptophan-accetping tRNA. The 2'-O-aminoacyl-tRNA will ultimately migrate to the 3' position via transesterification.
Identifier: GO:0006436
Parent terms: is a tRNA aminoacylation for protein translation
Aspect: biological process
Evidence codes: IBA biological aspect of ancestor; IEA electronic annotation; IMP mutant phenotype

Genes annotated directly (1):
- trpS (tryptophan--tRNA ligase): acts upstream of or within, IMP PMID:4869215 | involved in, IEA; IBA
